Organism: Homo sapiens
Source: ChEA3 tissue library, colon
Content: genes co-expressed with the factor in samples of this tissue

Co-expressed genes (300):
AC096664.2, HNRNPA3P4, FEM1AP4, CACNG1, NUFIP1P1, RP11-347C12.12, CTC-421K24.1, RP11-550A18.1, CTA-313A17.2, RP11-81M19.3, HCRT, RP11-259G18.3, EXOC5P1, SBK3, RP11-20L24.1, DDX11L16, CBY3, RP11-295B17.6, GPR150, PNPT1P1, PRSS54, RP11-2G17.1, RP1-261D10.1, C11orf42, SRSF9P1,
IQCB2P, KCNS2, AC009120.8, RPS26P11, LINC02694, EIF4E2P2, CTC-260E6.2, LY6G6E, NBPF17P, SLITRK3, AC006116.22, RP11-107F6.4, ODAD3, RPL5P18, CTD-2006C1.10, KLF2P1, MED15P5, RP5-1166A24.1, MSMP, RP11-759L5.2, RP11-1018J11.1, RPS18P12, PAQR9, SFN, PAICSP4,
CICP24, RP11-73M18.11, RPL32P26, SLAMF9, RP5-837I24.1, CPLANE2, RP11-299L17.1, EIF1, RP11-292B8.2, DIRAS3, CTD-2620I22.2, RPL12P11, PCDHA11, SNRPEP6, TBX15, AC003002.4, RP11-613M10.8, EGLN1P1, RP11-638I8.1, IGFALS, RP11-864G5.1, MAP10, NSRP1P1, SLC25A5, POM121B,
LRRTM3, HS3ST5, HSPB1P1, SLX9P1, RP4-800G7.3, RP11-192M23.1, KRT8P13, DNAJC5G, RP11-510I6.2, TFF3, TCF15, BSG, DMRTA1, MT1B, SNAP91, SH3GL3, RP11-557J10.3, RP11-96O20.4, TRAV1-1, RP11-756P10.3, RPSAP43, KRT18P34, KRT8P2, ATP6V1G2-DDX39B, CDNF,
GALR3, RP11-81A22.5, RPSAP17, ALG1L9P, KRT18P57, RPS2P32, PNLIPRP2, KRT18P64, FOXE3, DNAJA1P3, TMED9, DORIP1, RP11-12M9.4, ZSCAN10, SKIDA1, RP11-290O12.1, RP11-220D10.1, HSPA8P14, KRT84, MAB21L1, RP11-79D8.2, ERHP1, MYOC, ATP5PO, RP11-114M5.1,
KRT8P37, SLC39A2, GNAS, CTD-2033A16.2, CNIH2, SPAG8, CTC-484M2.1, KRT8P46, FABP5P11, RPS3AP25, TMEM126A, PSMB1, IL32, PCDHGA11, SERPINB8, LYPD4, KCNK15, KRT18P14, RP11-122G18.7, RP11-249C24.12, SPDEF, RP5-1028K7.3, RPS15AP6, KLK14, GFRA3,
SMIM43, COX7A2, HNRNPA1L3, CCDC89, AC108479.2, SYCE1L, VWA7, NPM1P39, PARP1P1, ZNF209P, SWSAP1, CRHBP, PHF2P2, RP11-51O6.1, RP11-397E7.4, RP4-738P11.3, RP11-1021N1.1, ANXA2P1, CTA-351J1.1, HGH1, MYL12B, RP11-388B24.4, NPM1P26, ZP1, ACTBP11,
MPHOSPH6, LRRTM1, TSSK2, PHB1P7, GRID2IP, TMX2-CTNND1, ARMCX7P, ISCA1P1, KRT8P34, EIF4A1P10, ZNF132, AC006011.4, PPIC, TSHZ3, CTB-134H23.3, SPTSSA, PABPN1, BOLA2B, BCL2L10, XCL2, EEF1A1P24, RP11-92K2.2, RP11-111K18.1, ACTL10, KRT8P50,
HSP90AA4P, HSP90B3P, CDH26, RPL35, UQCR10, ABHD14A-ACY1, C1QTNF9, PSEN2, RP11-25H11.1, HSD17B10, RPL4P3, RP11-694O4.1, TOR1A, LAD1, ECRG4, RPL36AL, RHOXF2B, KRT8P7, TZMP1, DHRS7B, HINT2, TMPRSS4, PRMT7, AC007229.3, NUDT8,
IL31RA, HMGN1P14, SNAPC5, TIMM10B, RWDD2A, CHADL, ANKRD39, PIGM, RBM45, MAIP1, RPS4XP13, SLC38A12, RP11-62J1.3, SLC7A4, POU2AF2, PEX11G, MUC1, C2orf15, RP4-576H24.4, RP11-941H19.1, EFNA4, AC009133.22, TMEM234, ABC13-47488600E17.1, ZNF596,
SMIM22, MRPS18C, RP11-333A23.1, KRT8P43, IMP3, RP5-878I13.1, CLVS1, DPP3, GAPDHP2, DEDD, POGLUT1, PET117, ZNF648, GSTP1, NUS1P1, IGHMBP2, RP11-831H9.11, TLDC2, ARV1, C11orf24, ZSWIM4, ZDHHC4, BST1, PDE6G, HOXD1,
POLE4, AK4P1, KIAA0513, THAP7, GPR108, RNF126, UBA3, RCE1, TMEM150A, LTC4S, CLYBL, MESD, AGK, GRIN3B, AC096664.1, CHRM1, AAMP, GAPDHP61, THEM6, PLA2G10, POTEF, PSMB5, PPIB, PDCD2L, TMEM191B

Transcription factor: CCDC169-SOHLH2 (CCDC169-SOHLH2 readthrough)
